microRNA set: GO0045619 regulation of lymphocyte differentiation
Species: Mus musculus
Database: miEAA, miRWalk GO mature

microRNAs (2):
mmu-miR-146a-5p, mmu-miR-24-3p
